Transcription factor: MESP1 (mesoderm posterior bHLH transcription factor 1)
Species: Homo sapiens
Database: ChEA3 tissue library, osteoblast
Content: genes co-expressed with the factor in samples of this tissue

Co-expressed genes (300):
RXRG, RBP7, PI3, PARD6A, CRYBG2, CCL11, POLR1H, TREM2, DHDH, BEX2, HMSD, DEFT1P, RP11-452G18.2, SERPINB4, BCL2A1, TNNI3, ZSCAN16, TMEM52, NUP37, CCL3, CLPSL1, KRT222, CATSPER1, RPS2P46, ZNHIT3,
GNGT2, RPA3, RNASEH2C, LCE1C, NEURL3, PDYN, RPL39L, CCM2L, GKAP1, RHOV, CKLF, AC090498.1, COPS9, TMEM256, RLN2, CHAC2, OIP5, TOMM5, AC073135.3, CKS2, GPR87, ECSCR, THYN1, NDUFA2, GNA15,
SMDT1, LAGE3, ENHO, TIMM8B, CRLF2, MRPS22, B9D1, TMSB15B, KLRC3, SURF2, H2BC9, APOC3, ADGRE1, ITGA2B, COA3, PFDN4, KRABD1, MRPL27, NAA38, LSM6, CSF2, HHATL, S100A8, LAMTOR4, RP11-244H18.4,
SPA17, MRPL53, MRPL46, TCEAL5, RP11-613M5.2, LHX3, CHCHD5, CCL3L1, S100A2, TNFSF10, MED30, IFI27L1, AC131097.4, KRT78, SYCE1L, NPM2, PXMP2, HDDC3, GLS2, RPS2P32, RPP21, TRIM51, CENPQ, MSMB, PECAM1,
TMEM160, RPL41, GON7, AQP5, ANAPC10, CCDC63, AC245100.1, MRPS31, EXOSC1, LGALS4, RBMX2, RANGRF, UXT, ETNPPL, RPS18, TZMP1, GCHFR, RBX1, HINT2, BATF3, AC138517.5, RP11-158C21.2, RPL7AP66, BLOC1S1, CENPW,
COCH, DDT, CWC15, C19orf81, ATP5MC1P4, ACYP1, RPL31, MND1, LCE1E, RPS15A, MRPL52, SCGB1D2, NDUFB7, MRPL51, KHK, LRRC26, LRR1, RPL32, SMIM26, MRPL18, UQCRQ, ZNF593, COA4, BOLA2B, RNASE7,
PSMA2, TMSB15A, SNRPG, SPATA24, REM2, EID2B, RPL39, DPM3, COA5, HIKESHI, CNFN, UQCC2, SIVA1, TRIAP1, COX6A1, FAM229B, MYT1, PPIH, YBEY, NDUFB11, AC241585.1, HBA1, RPL30, MRPL16, DMAC1,
RPS23, PFDN6, DCXR, COX7B, RP11-10G12.1, ATP23, MRPL54, MRPS23, NDUFA13, DYNLT2B, C16orf95, DEFB4B, CXCL11, MAIP1, NUP35, AC007969.5, RHEBL1, DEFA1, WFDC2, UQCR10, COA6, COX7A2, TPRKB, MRPL1, CHCHD1,
RNF181, VAMP5, RP13-726E6.2, RP11-108M9.5, ITGB3BP, ROMO1, RPP30, POLR2H, GADD45GIP1, TIGD3, CRYBA1, EXOSC4, NDUFV2, H3C8, RPL14P1, FDX2, TOMM6, RP11-195F19.5, SARNP, NTHL1, NUP62CL, UQCRH, ZNF101P1, NFU1, MTHFS,
RPS17, RP4-765C7.2, CENPN, BOLA1, TMPRSS7, MRPL34, PTRHD1, HBQ1, RPS27, ITGAE, TIMM17B, SS18L2, RP11-44M6.3, SMIM1, COX5B, LSM5, LSM3, TEN1, RP11-345J4.5, POLR2I, STRA13, RPS3AP47, PRAP1, ODAD4, AP001052.1,
DPY30, KRT18P50, SNAPIN, MRPL33, COA1, ANKRD39, RP11-343H5.4, ELOB, OR2W6P, C5orf63, PFDN5, HAUS1, SNAPC5, STOML3, RPL26L1, PTTG1, CTB-25J19.1, MRPL36, NDUFB8, FAM241B, IL23R, FAM216A, NDUFB4, ZSWIM7, RPL37A,
SF3B5, RPP25L, MRPL57, MRPL22, NDUFB6, UBL5, BID, ATP5PO, MRPL13, HSCB, DEPDC7, IFNB1, PHOX2A, PNKD, UQCC3, SETD9, PSMB1, COX14, RAB5IF, SF3B6, MEA1, PAM16, MAGOH, DNAJC19, RAB44
